CMTM3 (Homo sapiens): relations recorded in curated interaction databases

CMTM3 interacts with APOA5 (IntAct/BioGRID) [PMID 32296183]; APP (BioGRID) [PMID 21832049]; AQP6 (IntAct/BioGRID) [PMID 32296183]; ARL13B (IntAct/BioGRID) [PMID 32296183]; BLNK (HPRD) [PMID 15087455]; BTK (HPRD) [PMID 15087455]; CREB3L1 (IntAct/BioGRID) [PMID 32296183]; DDX39A (BioGRID) [PMID 32393512]; ELOVL4 (IntAct/BioGRID) [PMID 32296183]; F13A1 (IntAct) [PMID 32814053]; GJB1 (IntAct/BioGRID) [PMID 32296183]; GPR35 (IntAct/BioGRID) [PMID 28298427]; HSD17B11 (IntAct/BioGRID) [PMID 32296183]; IKBIP (IntAct/BioGRID) [PMID 32296183]; IL10RA (IntAct/BioGRID) [PMID 32296183]; LEUTX (IntAct/BioGRID) [PMID 32296183]; LMNA (BioGRID) [PMID 24623722]; LRRC59 (IntAct/BioGRID) [PMID 32296183]; MAPK1 (HPRD) [PMID 15087455]; MEST (IntAct/BioGRID) [PMID 21900206]; MFSD14B (IntAct/BioGRID) [PMID 32296183]; MOB1A (IntAct/BioGRID) [PMID 25416956]; MOB3C (IntAct/BioGRID) [PMID 25416956]; MRM1 (IntAct/BioGRID) [PMID 32296183]; RABAC1 (IntAct/BioGRID) [PMID 21900206].
CMTM3 interacts with REEP4 (IntAct/BioGRID) [PMID 32296183]; RETREG3 (IntAct/BioGRID) [PMID 32296183]; RIGI (BioGRID) [PMID 32513696]; SLC10A1 (IntAct/BioGRID) [PMID 32296183]; SPP1 (BioGRID) [PMID 22779921]; STMN4 (IntAct/BioGRID) [PMID 32296183]; SYT2 (IntAct/BioGRID) [PMID 32296183]; VEZT (BioGRID) [PMID 32296183].